Organism: Homo sapiens
Source: Harmonizome dataset GAD High Level Gene-Disease Associations
Set type: disease
Association: gene-disease associations curated from genetic association studies
Measurement: genetic association by data aggregation from genome-wide association and other genetic association studies

Genes (2865):
ACE MTHFR F5 APOE NOS3 AGT F2 AGTR1 IL6 SERPINE1 PON1 TNF ADRB2 ITGB3 CETP LPL FGB CYP11B2 APOB ADRB1 ADD1 GNB3 CRP SCN5A F13A1
MMP3 F7 IL1B PPARG MMP9 ESR1 IL10 KCNQ1 ITGA2 KCNH2 TGFB1 LIPC CYBA APOA1 CD14 LTA LDLR CYP2C9 GP1BA ABCA1 PON2 IL1RN TLR4 HFE APOC3
SELE HLA-DRB1 GSTM1 APOA5 GSTT1 FGA ICAM1 EDN1 VKORC1 MYBPC3 SELP CYP2C19 IL1A KCNE1 CBS ITGA2B PPARA AGTR2 MYH7 NPPA MMP1 ALOX5AP PDE4D THBD MTRR
LPA ADRB3 REN CCR5 ABO MTR TNNT2 ADIPOQ VEGFA CCL2 MMP2 CCR2 FGG PLAT HMOX1 SLC6A4 ALDH2 PTGS2 APOA4 TENM4 PPARGC1A KCNE2 ADRA2B F12 QKI
MBL2 BDKRB2 HLA-DQB1 ANKRD7 GSTP1 IFNG PECAM1 TNNI3 PLA2G7 WWOX VWF P2RY12 APOC1 CDH13 PRKG1 MPO FABP2 VDR IL4 ADRA2A PTGIS ESR2 PDE4B CFH PCSK9
CYP2D6 RGS2 CYP3A5 IL18 SOD2 CX3CR1 CSMD1 CDKN2A F8 ADRA2C ABCB1 PROCR CYP1A1 OLR1 MEF2A SERPINA1 PROC HLA-B SORCS1 CDKN2B CXCL12 PLN CPB2 NR3C1 GJA4
SERPINA3 CTNNA3 EDNRA VCAM1 MMP12 ENG EPHX1 CNTN1 FUT9 CYP2J2 CELSR2 TFPI ACE2 BMPR2 ALOX5 CMA1 LRP1 JAK2 ELN TIMP2 PTGS1 TPM1 CACNB2 HMGCR PTPRD
OPCML CYP4F2 RETN AGER COL1A2 SORCS3 GP6 HP NOS2 LPP AMPD1 PITX2 SGCZ NPY FBN2 SEMA5A CCL5 PPARD EFNA5 LIPG FCGR2A ATP2B1 FBN1 TH CCL11
CTNNA2 HTR2A ADRA1A IRS1 TNFSF11 ADH1C ADH1B MTTP CYP4A11 SCARB1 PON3 NPR1 SELPLG UCP2 PRKAG2 NKX2-5 TLR2 IL1R1 HNF1A CNTN5 GPX1 ROS1 F13B HLA-DQA1 COMT
APOC2 CYP1A2 IL4R TAF1 LGALS2 GNAS CUBN SCNN1G COL8A1 ENPP1 PSMA6 KLK1 CD40 KL TIMP1 HLA-A SCNN1B MSRA IGF1 SOD3 GRK4 CTLA4 CITED2 LMNA INSR
NAV3 SLC24A3 FHIT ANXA1 SERPINC1 PAPSS1 SLIT2 RYR2 MYL3 PLXNA4 TGFBR2 CAT EPHX2 LEPR SCN2A NPPB NR3C2 ELAVL2 CHORDC1 TNFRSF1B CYP3A4 TBX3 TBX5 C5 THBS4
CYP2C8 ADD2 TNFRSF11B NOTCH3 CAMTA1 TLL1 KLF6 SMAD3 ABCG8 APOH HTR4 DNAH5 WRN WNK4 CYP17A1 TP53 SGCD LEP MYL2 PLXNA2 SDK1 RASSF3 SFTPB GYPA PKP2
UGT1A1 CYP2E1 LCAT SEMA3A SLC12A3 AASDHPPT CNTN4 CSK STX18 PSMB9 BHMT FLRT2 SCNN1A DSC2 INPP4B FBXO33 ECE1 CLCNKB SLC19A1 TCN2 NRG3 CD36 GRM7 MAP3K7 CYP7A1
BDNF IL6R PFDN4 KCNIP4 ROBO2 KCNMB1 DOCK4 DSG2 CMYA5 UCP3 ATXN1 TPBG LRRTM4 ALOX15 CYP11B1 COL4A1 GJA5 LTC4S MTHFD1 TNFRSF1A ICE1 PRKCQ IGF1R CSF2 GATA4
INSIG2 SELL PROZ PTPN13 TCAP RGS5 HSD11B2 ITGB1 ITGB2 MAML2 LRP5 LINC00314 IL13 LTA4H APOC4 CDH11 RIMS2 AMOTL2 HSPA1B RAD51B EDIL3 CAV1 HS3ST1 HHIP CYP19A1
NPAS3 NEDD4L MMP13 EYA4 NPR3 FOLH1 ABCC1 SH3GL2 IBTK ETV1 NRXN3 FN1 CA10 TGFBR1 MKI67 CXCL8 GCKR NT5C2 TGFB3 VRK1 TCF7L2 TERT CNTNAP2 SERPINE2 FTO
PPP1R9A COBL CDH4 NETO1 TRPS1 SEC23IP CSRP3 CAPN10 SCN10A IL9 IVNS1ABP AR DLC1 ARHGAP10 MGC12916 THBS2 THBS1 COL3A1 SEZ6L DLGAP1 ASTN2 OR13G1 NCOA7 TF LINC00310
NFKB1 DSP ACVR1 F11 HSPA1A HSPA1L ADORA3 CACNA2D1 SYNE1 KCNMA1 DMD EDNRB DES NAV2 SCGB1A1 IL12B TSN PAFAH1B1 CTNND2 GALNT13 CCNH TBXAS1 ANXA5 DTNBP1 MYRIP
GRM8 ST8SIA4 ANK2 RXRG RXRA TBC1D4 SHH ACVRL1 MCC CR1 SREBF1 SLCO1B1 NQO1 ABCG5 FMN2 VAMP8 LITAF TTN HIF1A GHRL IL5RA ATXN2 USF1 JRKL ADA
ADM FBXL7 CDH9 PVT1 GCLM GCLC SMARCA4 PRKCH DPP10 JAZF1 MIF FAS LZTS1 MIS18BP1 C3 PPP2R2B GCK CYLC2 DHFR ITGA3 CHST9 ADAM19 CDC42EP3 XRCC1 SLC22A2
KCNA5 ACTN1 ADIPOR1 WDR12 NT5C1B PROS1 PTHLH SLC4A4 LRP8 PTPN22 MSR1 CHRNA3 PCDH15 MRAS RFC1 ZFPM2 ACO1 MAT2B SERPINB11 ARNT2 HDAC9 LRPAP1 F10 ABCG2 ZWINT
DEFB112 PDGFRA ACSM3 F2R CDH2 POU3F1 TIMP3 FADS2 JPH1 FUT3 SHMT1 KCNJ11 TRPM3 BCAS1 SLC8A1 PTPN1 GSTO1 NELL1 ANGPTL4 LOXL1 GPD2 NRG1 IRX1 PLCE1 NPR2
FGF9 EPHB1 KIAA0087 PRDM8 BMP2 BHMT2 FERD3L SREBF2 TNFRSF4 SFTPD ARSB TGFB2 GOSR2 ATP1B1 HLA-DPB1 APOA2 CACNA1C SOX11 ELMO1 BSND CLU LMAN1 DNER SLC6A2 MYT1L
HABP2 SORT1 PTPRU FIGN IRF5 PIK3C3 SMARCA2 FYN IL2 TLR9 GC ZPR1 MYH6 CNNM2 PARVA TMOD3 SLC7A11 CHST3 PTPN11 NPC1 SUGCT EPB41L2 CASQ2 ADCY8 ADGRL2
ATXN8OS DCC AOAH ATP10B TYMS CRNKL1 NRP1 EXT1 TBX1 CHRNA5 PRDM9 CNGB3 AUH PCDH10 MS4A2 KCNN3 SORCS2 DAB2 DAB1 DRD2 DRD1 CDH10 MTIF3 HSPG2 LARGE1
ADAM9 RIMS1 KLF4 TAS2R50 AUTS2 AHR ACTC1 TOMM40 MRPL51P1 EDN3 IGFBP7 RPA1 GPATCH2L HS3ST4 CPE CPQ HSF2 IL12A FADS1 PAPPA DLG2 CHRM2 JUP XYLT1 PDE5A
ASAH2 KIRREL1 CACNA2D3 NCAM2 ANKRD2 NNMT PSMA4 LRIG1 GABRG3 PDE10A GRIK2 PPP1R3B CASR GRIP1 DNAH9 DDAH2 SNX19 PDE8A DBH TCF7 ACAD9 FCGR3A EYA1 RASGRF1 TRAF1
MICB TSHR PITRM1 SLC10A2 SLC22A3 ABCA4 TNFSF4 SNTG1 SCAP ETV6 MRPL2P1 PRDM16 GRIN2B IL6ST DIO2 MSI2 C14orf39 BCHE SPP1 PRLR PCDH7 NFKBIL1 TRPV1 PDE3A TNFAIP3
WNK1 CHGA OLIG3 PRL HSD3B1 ADAM33 MEF2C KCNJ2 RAP2A GSTM3 UST TRPC6 KCNB2 IRAK1 CD40LG NXPH1 XDH LHFPL6 TRA AKAP13 AKAP10 ADAMTS7 ALK NFE2L2 TGFBR3
CAMK4 GGCX PIGQ HNF4G P2RY2 ERBB4 SELENOS VPS41 KLF12 SYNJ2 PTPRG TNFSF13B PRKN WNT11 THPO BICD1 MAF HMCN1 CTH GAS6 CALCR ACP1 STXBP5 SEMA3C TOX
EGF SLC12A1 MRPL49P2 CCR3 SORL1 CYYR1 C2 AP3B1 IL1R2 PROM1 F3 ADORA2A HSPA8 BDKRB1 IL38 ACYP2 GRID1 FMO3 STK39 LDB2 MYH9 CLDN14 SFTPA1 MEGF11 BTBD3
CPEB2 CALM1 ALPL SORBS1 IL18RAP FKBP14 EPB41L3 WNT3 LMX1A PCSK2 MRPS35P1 MGP C4B ADCY9 CYFIP2 CLMN CLMP CPLX2 DAOA ADGRL3 TYR PDX1 NOTCH4 GPC5 DCN
CEP128 MRPS6 HSD11B1 PGR TLNRD1 NID2 ATP10A KRIT1 AFF2 DMRT2 CRADD ROCK2 FGF1 ITGA11 OSBP2 STIM2 SERPINI1 DMRTA1 BMPER ADARB2 VTI1A PINX1 ISL1 AKR1B1 RASGRP3
CRHR1 DRD3 TMEFF2 DIAPH3 GABRR1 VN1R10P CDH15 CDH18 MBP NPHS2 ARG1 FXN IL21R BPI UBE3A GCH1 CXCR4 LZTR1 ADORA1 KCNS3 BMAL1 PLCG2 EPB41L4A MAN2A1 RGS12
VANGL1 PLAU RAB40C APLNR ABCG1 SULF2 FNDC1 LLGL2 EBF2 KRT5 APOF GBA3 CPM GABRP ROR2 ROR1 LIG3 IREB2 HMOX2 MCF2 RELCH JCAD EIF4ENIF1 BAG6 TULP4
USP22 NSG2 CDH8 AHCY SLC7A8 HLA-C PNMT STARD13 AQP10 MGAT5 MMP7 IRF2BPL LDLRAD4 ID2B COL22A1 NOS1 XYLT2 ITPK1 LIMK1 FES SPTLC1 KCNH5 CELSR1 SVIL OSTF1
ADRA1B SLC22A5 PMS1 MMP16 GATB EFEMP1 TCF12 GALNT2 DKK2 SNX16 NUMB CORIN PSAT1 HMGA2 IRX4 NPC1L1 ADAMTS13 EYA2 GRM1 MICA TPO COL25A1 SCIN IL23R FGF5
DGKB ANKH ANK3 RAMP3 PMCH TENM2 ARHGEF28 DSCAM IL18R1 PRDM2 ADCYAP1 MAP2K6 GYS1 MRPL50P1 ATP1A1 PBX3 CLCN6 MYO10 CHD2 TTC6 ADH7 HLA-DRB3 TBC1D5 HBB GPR101
CDKN1B RUVBL2 NUDT12 F9 KCNE5 BACH2 RPS6KA2 GLRA2 SLC3A2 PCDH9 ATF6 ATF2 PLPP3 OXTR SFTPC CYP1B1 MYOM2 GABRA2 TUBB1 APEX1 TCL1A CACNA1E KCNJ1 UCP1 CCN2
LMO4 LMO7 GSTM4 GSTM5 CPT1A APLN UMOD ATXN7 NOD1 NOD2 RWDD3 KCNB1 RTN4 HGF IER5 GAL NDST1 AIG1 FABP1 NXPH2 CX3CL1 DMGDH MOV10 SERPINA10 ALOX12
ZNF202 PPP3R2 SQOR TP73 EGFR ADAMTS1 CDH7 ESRRG NR1H4 NVL YES1 INHBB NCALD ABCC9 ABCC6 RYR3 COL4A2 FOXL1 SMOC2 NDRG4 NTRK3 AKAP7 ANGPT2 TBX20 CPNE4
SNRPN LIPE PPP2R5E PCDHA3 DMPK TLE1 RDX VIM MAX MEOX2 TRHDE MSX2 CXCL16 ZIC3 SYK TLR5 COL23A1 SNCA A2M SEMA3F PTPRN2 BBX PTH RBMS1 RBMS3
LTB TINAG CSF3 CNTN6 KDR MYB LAMA2 CFC1 TTR IFNGR1 CHUK ADD3 RBL2 KCNQ3 TNNC1 LDB3 SPRY2 ALX4 CAPN5 SEPTIN10 PRRC2A ARVCF TUBGCP3 HPS1 USP2
STAT4 PLG SFTPA2 CPS1 NFIA ITGA9 ITGA1 ITGA6 ITGAE GCNT1 LPCAT3 FCER1A PSMB8 PSMB4 COL14A1 TAP1 SYT1 SCHIP1 NPY2R EOMES PLA2G3 MAP10 ALOX12B WNT2 LRRN1
CNR2 ADAM17 PLTP XRCC5 MEIS1 ELAC2 PLA2G2A OSR1 BCL9 BCL6 BCL2 SERPINB8 HLA-G ACTN2 RAB6C NAT2 ADGRL4 COX5B FOXF1 WIF1 QPCT EEF1A1 CALU LSAMP CDH23
RGS6 RGS8 RGS9 FAT3 PLCD3 LHX5 SLC38A6 NCOA2 NCOA1 NSMCE3 FBN3 SCN1B SCN1A HSPD1 VAV3 GSTA1 HS6ST3 YWHAQ DOCK1 HACE1 NECTIN3 SLC4A1 PLCL2 IGSF1 ITGB6
CFAP61 FGR MAOA ZNF277 ZNF275 CHIT1 MTPN NADSYN1 CDCA2 UBE2R2 IGF2 ZNF334 MAD2L1 GLO1 EGR2 PROK2 SFRP2 EMILIN1 P2RX4 ADARB1 DOCK2 IMMP2L NFATC1 TCL6 TEKT3
IL15 AEBP2 MS4A1 SOD1 NEDD9 RPS24 PREP TBXA2R CBX4 ERCC2 TMEM131L CLEC4M OSM SLC11A1 CTBP1 SCN11A TAC1 KRAS ITM2C ITM2A EMX2 KLF7 RARB NUP210 NOX3
LINC01600 UHRF1 AQP5 BTNL2 COL21A1 KLHL5 KLHL1 MT2A CST2 CTNNA1 ANKRD6 EDN2 SLC14A2 SLC13A1 RGS17 OR10J1 CCN3 DPT RFPL1 IGFBP3 TXNIP MECOM MRPS23P1 EFHC1 PKD1
ZNF132 GNA15 FRRS1L CCL20 CCL27 RAP1A CTF1 BIN1 PALMD KRT3 SPTBN5 SPTBN4 ZNF366 APOD APOM MAGEF1 AURKC CHN2 CAV2 ZP4 P2RX7 MPZL1 TM9SF2 HIP1 TAF4
TAF3 PDCD1 ELANE VAPA HEMGN IL1RAP ABHD5 CYP2B6 TARBP1 TBCD MME MMD SLC24A2 SUN1 CARD6 TIMP4 SCN3B JPH2 JPH3 PIK3C2B DLG5 FUT7 GHR GH1 MT1X
BLVRA CHRM3 GLRX IL36RN MOXD1 TFAM GCM1 MMUT TRPM7 BCAS4 CD83 CD86 CACNA2D4 RFC3 PIK3R1 NCAM1 PDGFB KCNH7 IL10RA MYCN CLCNKA FCAR IFNK ADRA1D GABRG1
DIDO1 GUCA2B CAST PYGB SHBG PPP1R12B MMP15 MMP10 TCN1 AHSG DDX56 DNAH6 DNAH8 IL18BP CDYL2 SS18L1 FLNB PAIP1 MYOZ2 ANPEP POLG JAM2 NLRP3 ASCL1 ZFP30
LOXL2 LOXL4 VIPR2 NEFL IRX5 OPHN1 FCGR3B ALDH1A2 CTIF ELL2 OSBPL10 CDKAL1 CYP4B1 ST8SIA2 STRN SDC4 SGCG VEGFB PLA2G10 SLC38A4 EXOC4 TRIB3 NKX2-8 MELK UGGT2
CYBRD1 PNLDC1 TENM1 HAND1 VLDLR NCR2 MYLK STK31 STK35 ATP2A2 MTCL1 ATP1A2 MLF1 VCL PBX1 RNF130 MYO1E BCR PGBD5 BMP6 RASSF6 CHD7 GRIN2A SBF1 NOVA1
ACAT2 BFSP1 DAAM2 HLA-DRB5 RHD DDX20 RNF4 ACTR3 GNRHR HIPK3 NAPG SHB INSIG1 ATP8B4 STC1 NEUROG3 IVD MTHFS DAB2IP DNASE1 MTAP FOXB1 PTGER2 B3GALT2 SLC2A13
PLSCR4 HERPUD1 ADAMTSL1 IRS2 FGFR1 CXCL9 HIBADH PATJ ARHGEF10 FBLN1 FBLN5 CYLD WASF2 WASF3 GYPC DIRAS2 CCT2 FABP4 GABRA6 SLC30A8 RAF1 PML CHGB GDNF NOL6
DPYD DLD MEF2D NINJ2 SLC16A7 CACNA1H PAX5 PAX6 KCNJ6 OGG1 NCOR2 OSBPL3 LMO1 GJB2 CLSTN2 CCL1 CCL4 GSTM2 ATP8A1 FDX1 SPRY4 TBX18 TERC TGIF2LX CASP1
AKT3 NCF1 MCCC2 PPFIA2 RYBP DCBLD1 PDYN NECTIN2 BTD TXNDC2 PPBP NUP50 CYP2A13 PTGES TRIM33 ENPEP EPAS1 SCN2B NPPC SLC26A8 SLC26A9 PEMT NAB1 AKAP12 USP24
USP20 ADAMTS6 ADAMTS2 ADAMTS9 ARHGEF3 TERF2IP SLC5A7 CARD14 NR1H2 RENBP SPOCK3 MYO7B ARAP3 SOX6 SOX5 INHBA LY86 ADCYAP1R1 NR1H3 BAZ1B DNAAF4 MCF2L MCM10 SIX2 XPNPEP2
SRR EIF2AK2 PLAUR NTRK2 HNF4A PRLHR DNAJC6 NRN1 ATP6V1B1 P2RY1 ANGPT1 ATR SCARA3 MGC27382 HHEX DNMT3B LIPA LIPF TRIO GABRB2 TOLLIP COX7C PTPRT LTBP4 LTBP2
VIP PANX2 ZBTB16 EDAR RHOBTB3 GHSR COL1A1 DRC4 GAS7 ACTA1 FYB1 COL6A3 CALCA MAPKAP1 NR1I2 SGK1 TEK STXBP6 HAPLN1 PRKCA PRKCE OXR1 TLR3 BAZ2B LEF1
PDE1C PLCB4 FAP COG2 CFTR GUCY1A1 SCN7A SEMA3E MRPL57P6 ADGRB3 SLC12A9 FURIN GSR GOLPH3 CTNNBL1 SLC10A1 ID4 ID3 GLI3 CSN3 UTS2 PCK1 SAA1 NFKBIA PTN
ITPR1 ARHGAP15 FASLG ASIC2 ABCB11 CNTN3 CDC42BPA CST3 GPHN COL13A1 LARGE2 TBC1D1 TBC1D7 DYSF GATA2 GATA3 LAMA1 LAMA3 LAMA4 SH3BP4 NGEF IMPG1 LIFR MASP2 IFNGR2
TFF1 TMPRSS6 LPIN1 SLC1A2 SLC2A1 DPP6 GOT2 BCAN DUSP4 ACTA2 KIR2DL1 ADGRG6 TRPC5 SATB1 PHF11 PNLIPRP2 CYP21A2 GPR39 CLDN12 GPX3 AVPR1A HPSE MRTFA USP7 GBP5
TMOD2 ZNF79 FAAH SPPL3 OPA1 ITGA4 TRHR BCL2A1 ITGAV CRTAP CFB PTCH1 CALM2 CALM3 PTPN14 HLA-DQB2 CAMKK1 KRTAP11-1 TAGLN LNPEP PECR FCER1G SRD5A2 SRD5A1 TAP2
SLC18A2 SLC17A4 SLC17A1 DENND2B ST2 STS SYT4 SYT6 SMPD1 PDE11A ENO1 ODC1 CNGB1 FKBP1B FKBP1A UNC5C WNT4 UTY PCAT4 CNR1 MEPE SHANK2 PCSK6 SETBP1 SAMSN1
CCNA1 PCDH20 WNT10A LAMB1 MPHOSPH6 GJB6 JPT2 ZW10 GABBR1 CASQ1 GPRC6A AHRR ADCY5 ADCY6 XRCC3 MEIS2 OPTC OR2C1 BCL3 SERPINB1 SLC7A1 HIRA POU4F3 RASA1 ABLIM2
RAB6B SPTA1 NAT8 TMEM258 PPFIA4 LMAN1L FOXF2 SLN NMBR LINC01551 MARK2 WDR13 WDR11 USP9Y AGPS PGPEP1 GPC6 MPHOSPH10 ORM1 PSMD14 ZFHX3 TRIM9 SSX2IP GCGR PAM
DCK CDH26 ERCC6 RGS4 RGS7 RGS3 CD24 H1-6 SOS2 SOS1 BCL2L11 ALDH1B1 FLJ20712 GUCY1B2 NCR3 BTG3 IGLL1 ATP10D WWP2 PRTN3 CTSC CTSD CTSG CTSS EMD
UBA1 GPR65 GNE POGK NFKBIB NFKBIE BLTP2 PLAC9 PLAC8 PDGFC VAV2 CRHBP HNMT NTN4 GSTA4 NLGN1 SYNPO2 DMRT1 TNKS2 HS6ST1 SLC23A2 HTR1D PLD1 PLD2 SCUBE1
PPIC PPIA CFDP1 GLRB EPHA7 EPHA5 EPHA4 COL9A1 ARL3 TG NECTIN1 LINC00520 SLC4A5 DCTN6 SLC37A1 MAT1A EXT2 APOBEC2 CEL MAOB CLYBL SNCAIP ABCB4 GADD45G KCNV1
MAML3 LRP6 MAP2 MAP4 TEAD1 CAMLG MAPT HK2 CHRNA4 CHRNA6 CHRNA1 FSHR PPHLN1 GDAP1 CDCA7 RELN KLK2 KLK4 RHBDL1 FDFT1 CYP27A1 SLCO1A2 CXADR CYP24A1 NPY1R
SLC31A2 PROK1 CRACD CEMIP MRPL10 MRPL13 MRPL15 KDSR NFKB2 IFRD1 ZNF83 CAPZA1 CPVL LIN7A NFATC2 RPL37A NFATC4 PPP1R14C PCDH19 KISS1 COL17A1 PMCHL1 NRIP1 CHI3L1 RBAK
SEC14L3 ZNF146 KCNN4 KCNN2 PKIA MAPK1 MAPK6 MUC16 CTCF RASGRP1 RASGRP4 LRRN3 P2RY11 WNT7A SCGB1D2 CDYL OR1E2 EMP1 APBB2 WDR7 WDR4 WDR1 POU2AF1 NREP HSD17B4
HSD17B7 PARD3 TNFRSF21 CBX8 CKS2 ACADSB ERCC5 CDH12 CDH19 HTR1E ITSN2 MEFV CPA6 NPHS1 CD59 CD5L SDF2L1 CIPC SULT2A1 HPN OAZ1 ADAM7 KCNQ1OT1 FEN1 LHFPL2
KLF5 RABIF PHGDH NODAL TIGD2 KIAA1958 DDHD1 SALL4 ADAMDEC1 DCLK1 NOX4 ELP1 CYSLTR2 CYSLTR1 CRTAC1 LAPTM4B CXCR3 CXCR2 EVA1C VNN1 MTHFD2 PRSS8 AQP7 AQP2 SPANXC
FHL2 SPOP DARS1 KLHL3 SERPINB12 IRAG2 OTC UBQLN1 DAPK1 SNTA1 TNR STK11 SV2B GRB14 IL22 HSD17B12 PSMD1 PSMD3 POF1B TUBB HDAC4 CST8 CEBPE TFB2M GP9
MAN1A2 IKBKG ZBP1 LCT SYN3 GABRB1 SELENOP PART1 SLC14A1 RNF111 SMAD2 APP RFX3 APC IGFBP2 IGFBP1 KIR2DS2 BRD2 EREG CALCRL PKD2 KCNK1 KCNK2 GNA12 GNA13
CCL21 CAVIN3 MYOD1 TFG KIAA1549 STAT6 RPA3 PHC1 MACROH2A1 GRK2 GRK3 THAP12 FOXP1 UNC79 APBA1 NGF NGB NEK7 AS3MT KEL STAB2 ECE2 CAV3 AXL KIR3DL1
IL13RA2 IL13RA1 LMNB1 ZP1 DEK MANEA HTR2C ME3 ATP5F1B TBK1 SLC40A1 KRT19 SMYD3 ONECUT2 CTNS RORC RORA FRS2 B4GALT1 TRRAP SULT2B1 PTPN3 GPR50 HSPB7 LIG4
BOLL ALAD PDCD2 TCF21 HDLBP ARFGEF1 SNN MGST2 MGST3 GMDS BPIFA3 FOXO1 SCP2D1 PRKG2 CREM AGR2 TRIM22 NTSR1 BAG3 CSF3R PTGDR PTGDS TYRO3 TBCA SLC24A4
ABCA13 ARHGEF9 ARHGEF6 ARHGEF2 PARL PSORS1C1 PSORS1C3 DDX1 ZNF212 HLA-E IPO7 FADS3 PLOD1 ADGRF1 ADGRF5 LST1 TPK1 TANK MYBPH SHTN1 AP1S3 GPR45 STARD9 MT1A STARD4
CHRM5 MMP8 IRF2BP2 TNRC18 JUN WARS1 ATL1 GSK3A CARD11 FGF18 FGF12 FGF14 TNFRSF10B TNFRSF10D CLCA1 APOL4 APOL1 LCP2 DDX10 COL5A1 LAMP2 LAMP1 DUT TRPM8 TRPM5
TRPM1 SLC8A3 PTBP2 PDGFA DLG1 SPTLC2 KIR2DS3 KIR2DS1 KCNH1 BIN3 HLA-DMA SYTL4 TKT TK1 MFN2 RRAS2 PTPN2 ARRB1 UAP1 POT1 CAPZB GSTO2 GEMIN5 BARD1 DNAJB9
GRIK1 PADI3 PPP1R3C PPP1R3A INPP5D INPP5F COL12A1 ADAM28 TTF2 M6PR CPT2 SLC19A2 FAF1 PGM1 THY1 ANGPTL3 MMP14 KCNK17 KCNK12 TSC1 AZU1 ERAP1 EGLN3 LAG3 GNB1
RP1 SOX30 STOML3 TXN LTB4R IL17F PRC1 DDAH1 GALNT9 PSEN2 ASCL2 CD109 LOXL3 DEFB125 RANBP17 MAGEC1 ICAM4 NEUROD1 OFCC1 BRAP CLASP1 IRX3 XPO7 SPARC TBL3
PDE8B MED6 AMPD2 PRDX6 PRDX5 AP3S2 CD34 APCDD1 CD3E KAT2B ADAMTS12 ADAMTS18 DEF6 GALC ALDH1A1 MAFB RCN1 RASGRF2 GALNT17 ESD DSPP RIOK2 GRM5 GRM2 DYRK2
NR2F1 TPH1 SNAI1 HRC OSBPL11 FLT1 FEM1B FEM1C FEM1A PPP4R1 MAP3K8 MAP3K5 TOP2B CAMK1G SDC2 XYLB DGKG CNDP1 VEGFC APPBP2 ANK1 CABIN1 MYO9B MYO9A DNAH11
PHB1 EPHB3 MDFI GPA33 SPAG6 GAD2 BIVM RXRB ABCA7 ABCA3 SPON1 SCN8A NCK2 RPH3A ITIH3 ITIH5 TNFSF9 MYL4 SPTB SUMF1 CORO2B SPACA1 CHRNB3 CHRNB4 MAP2K4
CSNK2A2 CDR1 LUZP1 SP4 GAP43 CYP27B1 THSD1 NRXN1 DPYSL2 HLA-DPA1 RAC1 VCX PBX4 KIR3DS1 GALR1 UTRN MYO1D LGALS4 SMAD4 BMP5 TERF2 TERF1 CHD6 SKIC2 TTC8
CHDH CAPG PRDM15 PRDM10 GRPEL1 DBN1 CDC73 PPP1R7 IL2RA CDK10 BFSP2 MMP26 HLA-DRB4 FAXC PTK2 PRKAA2 PRKAA1 TIMM8B GNAQ GNAL NMNAT2 NMNAT3 COQ6 HBD COL15A1
CDKN1C CDKN1A PHEX STX8 LGI1 LGI2 TCP10L3 ENSA BRCA1 TFR2 KYNU PDZK1 PRORP ATP8B2 ATP8B1 TRIM44 DTNB PDE4DIP CHL1 CRIPT MAD1L1 TCIM KLKB1 SAXO6 MDM2
RTN4IP1 CR2 CD69 KCNE3 KCNE4 CSNK1E ADAMTS20 G6PD EVL CA12 RAB23 GLRA3 CD74 PPP2R3A COX10 BET1 TPM2 TOR1A TOR1B GNAO1 SLC3A1 TDRD5 HPGD TACC2 JDP2
PCDH8 ATF1 DRP2 TNFRSF8 ABCG4 PPT2 EPS8 CYP4F12 TRPV4 FGFR2 FGFR3 CXCL1 CXCL3 CXCL5 MNS1 CRIM1 MYD88 H2BC15 OR12D3 ARHGEF11 ARHGEF12 ARHGEF15 ARHGEF16 SLC39A2 SCAF8
TRAM2 TGFBI VRK2 FBXO5 MYEF2 SNTB1 CORO1C MID1 YWHAZ KCNMB2 KCNMB4 SIRT1 SLC20A1 CARTPT MFAP2 HBS1L GYPB SFXN4 SFXN1 CIITA SSTR2 ATN1 LBP TFB1M FABP7
FABP3 GABRA1 GRIA1 NPY5R NEU2 MUSK PALD1 OLFM3 OLFM1 BCL7B ASB17 XCL1 NNT TFPI2 SIGLEC6 FOLR2 CBLB SULT1A1 SULT1A2 NOL4 DPYS HSD3B2 RPLP1 CSMD2 CSMD3
VPREB1 ARHGAP31 ARHGAP35 CACNA1D BMP8A BMP8B BGLAP PJA1 PRKAB2 PRKAB1 PAX3 PAX2 DDR2 KCNJ5 KCNJ8 HBA1 AVEN OSBPL6 OSBPL7 DCDC2 AGTPBP1 NME7 NME1 EPB41 TIAM1
TINCR PTAFR CPT1B EPC1 OPRD1 NRAS P4HA2 PPP1R1A NF2 NF1 BLK TRPC4 TBX19 TCF7L1 GBF1 LAMC2 LAMC3 AKT1 AKT2 UPB1 AOPEP ABHD16A BLZF1 DPEP1 IFNAR2
IRAK4 TNKS TESMIN SOX13 SOX17 C4A BACE1 BACE2 PKP1 TIRAP RAB14 TMEM245 NAXE SCO2 NBEA EHD4 SNX9 CD163 ATE1 FGL1 HOMER1 CCRL2 PPP1R9B PRELP MTBP
PRICKLE1 PLIN1 CCN4 IGF2-AS H2AC12 CD1D CD1E CD1B CD1C CD1A MC4R ADISSP IMPA2 KITLG MADD SEMA6A INPPL1 ASF1A ADGRE1 ADGRE3 ADGRE2 HPCAL1 HPCAL4 PI16 A4GALT
ROBO1 TRH TRG SLC26A6 PPP3R1 GIP BNIP2 BNIP3 JAG1 CHRNG CHRND ADAMTS5 ARHGEF1 CDH6 PGBD1 DSCR10 FGD3 MERTK NPAP1 KEAP1 CARD10 SLC6A3 SLC6A9 FGF21 ZCCHC2
AGTRAP TNFRSF13B MYO7A NYAP2 RAP1GDS1 ALB ZNF16 RBBP6 SOX9 SOX3 ABCC2 GOLGA3 DNM2 ZNF281 RAD23B ELF5 H1-8 PLEKHG1 FOLR1 COL4A3 SIX6 GJA1 RTKN2 CADPS NDRG2
LOX PIGN MIR1-1HG MS4A6E AKAP6 ATM HAAO SYCP1 ANOS1 TBX22 DKFZP434J0226 MICAL2 CPNE7 PRKAG1 PRKAG3 NFIL3 FRAS1 COL10A1 E2F4 E2F3 U2AF1 KIAA0232 ICA1 AP1B1 FEZ2
RAB4B IL12RB2 RBBP4 CAPN13 IL1RAPL1 CDC6 CDC7 GNAI2 GNAI1 POMC RPS11 PTPRE PTPRC PTPRA PTPRK DMP1 IFIT1 TLE4 CACNA1G BRD10 APCS LTBP3 LTBP1 MBD5 DEFB1
STAC IRF2 IRF1 IRF7 UNG KIT TNFRSF17 RHOBTB2 RHOBTB1 CYP2F1 CCNG2 AKR1D1 LRP1B UTP20 NPHP4 CD47 TBL1Y GAS2 CKM CUL2 CUL3 ARHGAP9 ARHGAP1 MRPL1 PTP4A2
HOXC5 HOXC4 ATP12A MSX1 SIN3A SUMO4 ING2 ING3 ACP6 GLA HLA-DRA BTRC CYB561 TACSTD2 HAP1 CDK8 MBL1P TOP3B MORF4L1 IL5 IL3 TLR1 TLR6 TLR7 TLR8
PLEKHA1 TFEB ECI2 CYP11A1 GDF10 GZMB MYH11 PDE1A CEMIP2 MC1R SLC9A6 SLC9A1 SLC9A2 SLC9A3 NAV1 FAH COG6 GUCY1A2 C1QTNF3 C1QTNF6 C1QTNF7 RNF24 SPARCL1 CNOT2 SLC12A2
GABARAPL1 MTSS1 GMPR CDKN2C GSS ATP2B2 ATP2B4 CACNG4 ORC4 OSGEP C2CD5 CNTFR MRPL35 SAA2 PPM1A CHEK2 CYP2S1 C7 HIF1AN PPP1R16B SOCS5 SOCS2 OPN3 HRES1 HIVEP1
HIVEP3 PGRMC2 MINAR1 ARHGAP12 IL7R MSH3 MGLL RAI14 GPR85 GDF2 WNT9B SLC35A5 MPDZ ASIC3 RBPMS ROPN1 IL16 SOAT2 SOAT1 SRGAP1 PTK2B CSF1 UBE2E3 CRYBG1 POU2F1
PCCA ATP6V1G2 STRN4 STRN3 NDN PRDM6 PRDM7 SLC22A1 SLC22A8 HSPA12B AMOT ALDH9A1 GPM6A GATA6 PAFAH2 HTR3B HS2ST1 ATP4B TEP1 PKHD1 ADORA2B SH3BP5 LMTK1 KCND2 KAT6B
CMKLR1 SERAC1 AP1G2 RAB36 RAB31 DOK5 PDCD6IP HSPA4 PPP2R2A PPP2R2C SYNPR FOXC2 TAFAZZIN PELI2 ASB2 ASB1 ASB6 ASB7 OR1C1 GCG TNFSF8 ZSCAN32 ZSCAN31 TONSL KIF5B
RPL21 TRIM31 NEBL NEDD4 TMPRSS4 TMPRSS5 RGMA GRID2 GIPR SLC1A6 MIPEP SLC2A9 SLC2A4 TBC1D32 HUS1 PDC MLN FMOD FMO1 JADE2 DPP4 NDUFB10 GOT1 STMN2 DUSP6
HEY2 CNP SCN4B KIR2DL3 KIR2DL2 HTRA1 CXCL10 UBE4B TRPC1 ADGRG2 TRPC7 MYH4 SATB2 PIP5K1B COL24A1 GPR35 SCEL BCCIP CLDN10 LTB4R2 AK5 PANK3 IGL GPX4 PARVB
OPRM1 KIF13B RPL10L USP3 TNFRSF11A GBP4 STAT3 PDE4A BMPR1B TMOD1 ZNF76 BET1L KIAA0040 SULT1B1 ATRN

Set: cardiovascular
